Transcription factor: BRF2 (BRF2 general transcription factor IIIB subunit)
Species: Homo sapiens
Database: ChEA3 tissue library, brain
Content: genes co-expressed with the factor in samples of this tissue

Co-expressed genes (300):
RPS2, RPL30, RPL11, CTB-63M22.1, YIPF2, CIMIP2A, GATC, LRRC75A, RPL22, SERF2, RPL37, RPS13, IGDCC3, RP11-36C20.1, RPL32, UBE2I, RPS17, RPL36, RNASEK-C17orf49, FAU, RPS8, RPS21, RPL17, RPL35, EIF3F,
RPL7A, NACA, C1QBP, RPS26, RPL6, LSM4, ATP5MG, RPL13A, CLTA, NOP53, BRI3, RPL38, RPL10A, RPS29, RPL18, RPL31, RP11-234N17.1, RPL27A, RPS23, AC016739.2, AC018738.2, RANBP1, GADD45GIP1, RPL13, RPSA,
RPL5P3, FBL, TKT, RPL14, RPL24, EIF5AL1, UBA52, RPL36P2, AC090498.1, SLC25A3, RPL27, RPS7, RPL17-C18orf32, RPL12P38, RPS15, BTF3, AC010970.2, COX7C, COX5A, RPL37A, RPS28, APRT, RPL35A, RPLP2, SEC61B,
RPS4X, PSMD8, RP11-864N7.2, RPL28, RP11-290O12.1, RPS6, PCBP1, ANP32B, POLR2E, SELENOH, URM1, EIF4A1, MRPL57, SNRPC, ELOB, RPS20, NACA4P, RP11-621K7.1, HINT1, PCBP2, RPS14, UBL5, RP11-452G18.2, RPLP0P2, RPL19,
ANKRD19P, ZNF423, RP3-476K8.4, ATF4P1, ATF4P2, TMA7, RPL23, SRSF9, MIF, LOC102724594, RPS10, RPL3P4, RPL13AP3, RPS16, RPS19, EEF1B2, RPL36AL, RPL10, SLC25A6, HIC1, H4C3, OST4, RPL12, RPL36A-HNRNPH2, DPM3,
POLR2L, PIGL, NACA2, SNRPD1, MRPL11, RP11-691N7.6, ZNF90, NDUFAB1, HM13, RPS28P7, EMC6, NDUFS6, RPS5, LENG1, CCNK, MPI, H3-3A, NPPC, EIF5A, GGCX, SMARCD1, EIF3K, CISD2, ATP5MC3, EIF3CL,
TUFM, C19orf44, UQCRH, PHB2, RPL23A, ATF4, AC006386.1, AC012005.1, PRELID1P4, RPS4XP22, PARK7, ERP29, FAM110A, RP11-314A20.1, ATP6V1G1, POLR2F, ATP5F1E, UNC93B2, RTL8B, TXNL4A, SNRPD2, TRMT112, PRICKLE4, TXNDC17, RPL36A,
TMEM14C, BRICD5, PPT2-EGFL8, MCRIP1, XXBAC-BCX105D18.9, MAP2K3, IRX5, MRPL23, CFL1, MAGEF1, CCDC74BP1, TAF10, ODC1, RP11-494K3.2, RPS18, RNF7, RPL13AP20, P2RX5-TAX1BP3, LIPH, PDAP1, RPS25, RPS27, HIC2, PTMAP2, CSTB,
RPL31P49, PUSL1, ATP5MF, HOXB2, SAMD11, NME2, MED10, RPL41, SOD1, OAZ1, DAQB-143M3.10, PPP1R14B, RPLP1, RP11-598D12.2, EBPL, MZT2B, H2AC18, RALY, TIMM10, TYMS, RPL18A, NPC2, MRPL14, RPS12P5, MSI1,
PDCD5, RBM3, GLRX5, RPS12, RPL5P29, RP11-1396O13.13, RP11-432I13.6, HES4, RPS2P55, MRPS33P3, WIZ, AC013403.13, MRPL12, GS1-345D13.1, CTD-2287O16.1, AC107983.4, RP11-14C10.2, PRMT1, CSTP2, RP11-775E10.1, RP11-79C23.1, COX4I1, RP13-77O11.11, PIEZO1P1, MTND2P22,
CNPY2, CXCL1P1, RP11-157E21.3, ELOCP13, RPL7AP13, RP1-139G21.4, RP11-475F14.1, MTND4LP10, RP4-655L22.5, RP1-31B8.1, RP13-24G8.2, RP13-324D24.1, RBM22P7, ZNF736P8Y, RP1-232L24.5, KRTAP12-4, RP11-170L3.2, RP11-552E4.4, RP11-539E17.3, MGAT2P1, MTND3P3, FTLP18, OPN1MW2, RP11-467N20.6, B4GALNT2P1,
KRTAP23-1, RP11-408E5.8, RP1-202I21.3, PGBD4P6, IGKV3D-31, CST2P1, RP11-639F1.1, RP5-901A4.5, GU182343.7, UBE2D2, RP11-5P18.3, SNRPGP7, HIGD1AP15, KB-1410C5.4, SNRPGP19, IGKV2-36, USP9YP17, RP13-34L8.7, RP11-529O20.2, RP13-77O11.12, USP9YP33, CT476828.1, CT476828.10, CT476828.12, CT476828.13
